TG(22:5(4Z,7Z,10Z,13Z,16Z)/22:4(7Z,10Z,13Z,16Z)/20:5(5Z,8Z,11Z,14Z,17Z))
Homo sapiens, Harmonizome dataset HMDB Metabolites of Enzymes

Link: http://www.hmdb.ca/metabolites/HMDB55081
Set type: metabolite
Association: protein-metabolite associations by manual literature curation
Measurement: association by literature curation

Genes (34):
APOA1, APOA4, APOA5, APOB, APOC3, APOE, CD36, CEL, CES1, CETP, CPT1A, CPT1B, CPT2, DGAT1, DGAT2, LIPA, LIPC, LIPE, LIPF, LIPG, LPL, MGLL, MOGAT1, MOGAT2, MOGAT3,
MTTP, P4HB, PLB1, PNLIP, PNLIPRP1, PNLIPRP2, PNPLA3, PNPLA4, SLC27A1
